Organism: Homo sapiens
Source: Enrichr library Orphanet Augmented 2021
Set type: genes associated with a disease
Resource: http://www.orphadata.org/

Genes (101):
ZNF385A, SYMPK, PAQR6, GDI1, ABCA2, NCOR2, KDM6B, NLGN3, CARMIL3, KMT2B, COL9A2, ARHGAP33, LRRC4B, PI4KA, MAPK8IP3, DENND4B, DLGAP3, CIC, RERE, LMTK3, KNDC1, GGT7, ANKRD24, ZNF865, KMT2D,
GRINA, PNMA3, CRTC1, ADGRL1, KIFC2, CBFA2T3, RAB11FIP4, DUSP8, MARK2, GRIPAP1, MBD6, YJEFN3, FXYD6, SRCAP, KCNC3, PACSIN1, SYT3, XKR7, ASPDH, REXO1, MGRN1, IQSEC2, BICRA, PRRC2A, RNF44,
TBKBP1, SLC8A2, ANO8, TMEM94, GGA3, SCAMP5, SCAF1, CACNA2D2, UNC5A, ADGRB1, IQSEC1, CLASRP, MAP3K10, VASH1, PTPN23, TMEM63C, GSK3A, PRKACA, DTX1, BSN, SRRM2, USF2, PRR12, LMTK1, CNOT3,
ATXN2L, LENG8, CPLX1, DLG4, SYNGAP1, SSPOP, ULK1, PPP1R9B, TMEM121B, PBX2, SYN1, ASIC3, PRR36, ATN1, SH2B1, FBRS, TNK2, SETD1A, ZMIZ2, FBRSL1, SETD1B, AIFM3, FOXP4, PIP5K1C, FBXO41,
PSD

Gene set: Spinocerebellar ataxia type 13 ORPHA:98768
